nicotine dependence
Xenopus tropicalis, Alliance of Genome Resources disease annotations

A substance dependence that is characterized by a physical dependence on nicotine.

Identifier: DOID:0050742
Synonyms: Nicotine Use Disorder; Tobacco Dependence; tobacco use disorder
Parent terms: is a substance dependence
Evidence codes: IEA electronic annotation

Associated genes (87):
- apc2 (adenomatosis polyposis coli 2): implicated via orthology, IEA based on APC2 (Hsa)
- slc6a3 (solute carrier family 6 (neurotransmitter transporter), member 3): implicated via orthology, IEA based on SLC6A3 (Hsa)
- comt.2 (catechol-O-methyltransferase gene 2): implicated via orthology, IEA based on COMT (Hsa)
- ntrk2 (neurotrophic receptor tyrosine kinase 2): marker via orthology, IEA based on Ntrk2 (Rno) | implicated via orthology, IEA based on NTRK2 (Hsa)
- fosb (FBJ murine osteosarcoma viral oncogene homolog B): marker via orthology, IEA based on Fosb (Rno)
- gdnf (glial cell derived neurotrophic factor): marker via orthology, IEA based on Gdnf (Rno)
- cyp2a6.6 (cytochrome P450 family 2 subfamily A member 6 gene 6): implicated via orthology, IEA based on CYP2B6 (Hsa); IEA based on CYP2A6 (Hsa), CYP2B6 (Hsa)
- rptor (regulatory associated protein of MTOR, complex 1): implicated via orthology, IEA based on RPTOR (Hsa)
- hcrt (hypocretin (orexin) neuropeptide precursor): marker via orthology, IEA based on HCRT (Hsa)
- cacna2d4 (calcium channel, voltage-dependent, alpha 2/delta subunit 4): implicated via orthology, IEA based on unc-36 (Cel)
- adra1b (adrenoceptor alpha 1B): implicated via orthology, IEA based on dop-4 (Cel)
- trpc4 (transient receptor potential cation channel, subfamily C, member 4): implicated via orthology, IEA based on trp-2 (Cel)
- rapgef3 (Rap guanine nucleotide exchange factor 3): implicated via orthology, IEA based on RAPGEF3 (Hsa)
- htr2c (5-hydroxytryptamine (serotonin) receptor 2C, G protein-coupled): implicated via orthology, IEA based on Htr2c (Rno)
- arrb2 (arrestin beta 2): implicated via orthology, IEA based on ARRB2 (Hsa)
- apbb1 (amyloid beta (A4) precursor protein-binding, family B, member 1 (Fe65)): implicated via orthology, IEA based on APBB1 (Hsa)
- chrna10 (cholinergic receptor nicotinic alpha 10 subunit): implicated via orthology, IEA based on acr-21 (Cel)
- LOC100487782 (neuronal acetylcholine receptor subunit alpha-7): implicated via orthology, IEA based on acr-11 (Cel), acr-15 (Cel), acr-16 (Cel), acr-19 (Cel), acr-
- ncam1 (neural cell adhesion molecule 1): implicated via orthology, IEA based on NCAM1 (Hsa)
- ddc (dopa decarboxylase): implicated via orthology, IEA based on bas-1 (Cel); IEA based on DDC (Hsa)
- cyp2a6.2 (cytochrome P450 family 2 subfamily a member 6 gene 2): implicated via orthology, IEA based on CYP2B6 (Hsa)
- ttc12 (tetratricopeptide repeat domain 12): implicated via orthology, IEA based on TTC12 (Hsa)
- chrnb4 (cholinergic receptor, nicotinic beta 4): implicated via orthology, IEA based on CHRNB4 (Hsa)
- pdyn (prodynorphin): marker via orthology, IEA based on Pdyn (Rno)
- drd4 (dopamine receptor D4): implicated via orthology, IEA based on DRD4 (Hsa)
- tlr3 (toll like receptor 3): marker via orthology, IEA based on TLR3 (Hsa)
- cyp2a6.5 (cytochrome P450 family 2 subfamily A member 6 gene 5): implicated via orthology, IEA based on CYP2B6 (Hsa); IEA based on CYP2A6 (Hsa), CYP2B6 (Hsa)
- cyp2a6.4 (cytochrome P450 family 2 subfamily A member 6 gene 4): implicated via orthology, IEA based on CYP2B6 (Hsa); IEA based on CYP2A6 (Hsa), CYP2B6 (Hsa)
- gabbr2 (gamma-aminobutyric acid (GABA) B receptor, 2): marker via orthology, IEA based on Gabbr2 (Rno) | implicated via orthology, IEA based on GABBR2 (Hsa)
- comt (catechol-O-methyltransferase): implicated via orthology, IEA based on COMT (Hsa)
- trpc5 (transient receptor potential cation channel, subfamily C, member 5): implicated via orthology, IEA based on trp-2 (Cel)
- cyp2a6.3 (cytochrome P450 family 2 subfamily A member 6 gene 3): implicated via orthology, IEA based on CYP2A6 (Hsa)
- oprl1 (opiate receptor-like 1): implicated via orthology, IEA based on Oprl1 (Rno)
- cacna2d2 (calcium voltage-gated channel auxiliary subunit alpha2delta 2): implicated via orthology, IEA based on unc-36 (Cel)
- chrna9 (cholinergic receptor, nicotinic alpha 9): implicated via orthology, IEA based on acr-21 (Cel)
- cyp2a6.10 (cytochrome P450 family 2 subfamily A member 6 gene 10): implicated via orthology, IEA based on CYP2A6 (Hsa), CYP2B6 (Hsa); IEA based on CYP2B6 (Hsa)
- nrg1 (neuregulin 1): implicated via orthology, IEA based on NRG1 (Hsa)
- htr1b (5-hydroxytryptamine (serotonin) receptor 1B, G protein-coupled): implicated via orthology, IEA based on HTR1B (Hsa)
- trpc6 (transient receptor potential cation channel, subfamily C, member 6): implicated via orthology, IEA based on trp-1 (Cel)
- htr3a (5-hydroxytryptamine (serotonin) receptor 3A, ionotropic): implicated via orthology, IEA based on HTR3A (Hsa)
- adra2a (adrenoceptor alpha 2A): implicated via orthology, IEA based on ADRA2A (Hsa)
- pomc (proopiomelanocortin): implicated via orthology, IEA based on POMC (Hsa)
- nts (neurotensin): implicated via orthology, IEA based on Nts (Rno)
- rad52 (RAD52 homolog, DNA repair protein): implicated via orthology, IEA based on RAD52 (Hsa)
- chrna3l (cholinergic receptor, nicotinic alpha 3 like): implicated via orthology, IEA based on CHRNA3 (Hsa)
- npy2r (neuropeptide Y receptor Y2): implicated via orthology, IEA based on NPY2R (Hsa)
- cacna2d3 (calcium channel, voltage-dependent, alpha 2/delta subunit 3): implicated via orthology, IEA based on unc-36 (Cel)
- chrna5 (cholinergic receptor nicotinic alpha 5 subunit): implicated via orthology, IEA based on CHRNA5 (Hsa)
- htr2a (5-hydroxytryptamine (serotonin) receptor 2A, G protein-coupled): implicated via orthology, IEA based on HTR2A (Hsa); IEA based on Htr2a (Rno)
- cyp2g1 (cytochrome P450 family 2 subfamily G member 1): implicated via orthology, IEA based on CYP2A6 (Hsa)
- cyp2a6.7 (cytochrome P450 family 2 subfamily A member 6 gene 7): implicated via orthology, IEA based on CYP2B6 (Hsa); IEA based on CYP2A6 (Hsa), CYP2B6 (Hsa)
- th (tyrosine hydroxylase): implicated via orthology, IEA based on cat-2 (Cel)
- htr1a (5-hydroxytryptamine (serotonin) receptor 1A, G protein-coupled): marker via orthology, IEA based on Htr1a (Rno)
- chrnb3 (cholinergic receptor, nicotinic beta 3): implicated via orthology, IEA based on CHRNB3 (Hsa)
- galr1 (galanin receptor 1): implicated via orthology, IEA based on GALR1 (Hsa)
- slc7a11 (solute carrier family 7 member 11): marker via orthology, IEA based on Slc7a11 (Rno)
- nrxn3 (neurexin 3): implicated via orthology, IEA based on NRXN3 (Hsa)
- th2 (tyrosine hydroxylase 2): implicated via orthology, IEA based on cat-2 (Cel)
- oprm1 (opioid receptor, mu 1): implicated via orthology, IEA based on OPRM1 (Hsa)
- trpc1 (transient receptor potential cation channel, subfamily C, member 1): implicated via orthology, IEA based on trp-2 (Cel)
- cck (cholecystokinin): implicated via orthology, IEA based on CCK (Hsa)
- lcp1 (lymphocyte cytosolic protein 1 (L-plastin)): implicated via orthology, IEA based on LCP1 (Hsa)
- fos (FBJ murine osteosarcoma viral oncogene homolog): marker via orthology, IEA based on FOS (Hsa), Fos (Rno)
- cyp2h2 (cytochrome P450 2H2 gene 1): implicated via orthology, IEA based on CYP2A6 (Hsa)
- nr3c1 (nuclear receptor subfamily 3 group C member 1): implicated via orthology, IEA based on NR3C1 (Hsa)
- grm5 (glutamate receptor, metabotropic 5): implicated via orthology, IEA based on GRM5 (Hsa)
- grin2b (glutamate receptor, ionotropic, N-methyl D-aspartate 2B): implicated via orthology, IEA based on GRIN2B (Hsa)
- ankk1 (ankyrin repeat and kinase domain containing 1): implicated via orthology, IEA based on ANKK1 (Hsa)
- gabbr1 (gamma-aminobutyric acid (GABA) B receptor, 1): implicated via orthology, IEA based on GABBR1 (Hsa)
- pnoc (prepronociceptin): marker via orthology, IEA based on Pnoc (Rno)
- egfr (epidermal growth factor receptor): marker via orthology, IEA based on Egfr (Rno)
- rabep2 (rabaptin, RAB GTPase binding effector protein 2): marker via orthology, IEA based on Rabep2 (Rno)
- cacna2d1 (calcium channel, voltage-dependent, alpha 2/delta subunit 1): implicated via orthology, IEA based on unc-36 (Cel)
- LOC100135405 (uncharacterized LOC100135405): implicated via orthology, IEA based on COMT (Hsa)
- chrna4 (cholinergic receptor, nicotinic alpha 4): implicated via orthology, IEA based on CHRNA4 (Hsa)
- chrna6 (cholinergic receptor, nicotinic alpha 6): implicated via orthology, IEA based on CHRNA6 (Hsa)
- chrna7 (cholinergic receptor, nicotinic alpha 7): implicated via orthology, IEA based on acr-11 (Cel), acr-15 (Cel), acr-16 (Cel), acr-19 (Cel), acr-
- slc1a2 (solute carrier family 1 member 2): implicated via orthology, IEA based on Slc1a2 (Rno)
- cyp2a6.8 (cytochrome P450 family 2 subfamily A member 6 gene 8): implicated via orthology, IEA based on CYP2B6 (Hsa); IEA based on CYP2A6 (Hsa), CYP2B6 (Hsa)
- fignl1 (fidgetin-like 1): implicated via orthology, IEA based on FIGNL1 (Hsa)
- drd2 (dopamine receptor D2): implicated via orthology, IEA based on DRD2 (Hsa); IEA based on DRD2 (Hsa), dop-2 (Cel)
- adra1d (adrenoceptor alpha 1D): implicated via orthology, IEA based on dop-4 (Cel)
- creb1 (cAMP responsive element binding protein 1): marker via orthology, IEA based on CREB1 (Hsa)
- chrm5 (cholinergic receptor, muscarinic 5): implicated via orthology, IEA based on CHRM5 (Hsa)
- cyp2a6.9 (cytochrome P450 family 2 subfamily A member 6 gene 9): implicated via orthology, IEA based on CYP2B6 (Hsa); IEA based on CYP2A6 (Hsa), CYP2B6 (Hsa)
- bdnf (brain-derived neurotrophic factor): marker via orthology, IEA based on Bdnf (Rno)
- plcb4 (phospholipase C beta 4): implicated via orthology, IEA based on egl-8 (Cel)
